Organism: Homo sapiens
Source: TFLink, small- and large-scale evidence (part 1 of 4)

Targets (12739):
SVIL, IDO1, PPFIBP2, ITSN2, PARP1, OAF, ATG3, BTN3A3, LRRIQ3, P3H2, ZNF672, MYBPC2, RTP4, CALR, SPIN1, EPHB6, MAGEB2, SLC27A2, WAPL, STARD6, GRINA, ITGB4, UFD1, TRIM41, SIRT6,
RD3L, KLHL17, ZNF426, NSMCE4A, ZNF629, KMT5C, MRPL38, NSUN6, KCNK12, ZNF740, SRCIN1, AMMECR1L, SHKBP1, FBXO5, IRF2, FOXP4, RCN1, PHF3, FHIP2B, EXD3, TSR2, ZNF670, WDR18, CTDSP2, ATP6V1D,
TTC21B, IKBKG, MED12, ZNF45, CDK5RAP2, CHAF1B, IFIH1, RAB27A, DISC1, TNKS2, USP37, NISCH, STIM1, CROT, KIFC1, ANGEL1, USP4, SLC4A1AP, RGS12, PPARA, TAX1BP1, UNC13D, SCRIB, H2BC26, AKAP3,
C12orf43, ORC4, CEP295, GATA6, WASL, APLNR, OIT3, SNTB2, PADI4, STAR, LCN8, HSPA6, G6PC3, RGR, KLHL2, PCGF3, PDCL3, ITK, CLN3, IZUMO1, KBTBD6, RASAL2, CSTF2, C8orf44, SPINT1,
HMOX1, HSD17B10, CASP3, HAUS1, ENOPH1, TRIB3, DPF1, TREX2, PPIB, GLI3, GUCA1A, YPEL1, CNGA1, SENP6, NSDHL, RPL31, POU6F2, FAM13B, SART1, ABCB10, IFTAP, CADM1, SLC29A2, ABTB2, IGF2BP1,
SHC2, GLCE, MOB3B, TRIP11, PDS5A, FAM81A, BCS1L, NCK1, FMNL2, UBE4A, ZNF41, MEGF6, CIB1, DR1, RPL7A, RAB21, FBXL4, KXD1, HSD3B7, ZNF48, GPR148, ZNRF1, TASL, NGFR, YIPF2,
FBXO31, ZZEF1, PSME3, UBTF, IFNLR1, WDR48, F10, CCDC33, ST3GAL3, DGKD, KIF11, SEZ6L2, SLC35A5, SOS1, ABCB7, KIF20B, MBD3, USF2, EPHX1, FNTB, C12orf42, BAD, MCM4, LRP5L, IER5L,
PIBF1, SEPTIN1, CCT6A, SLC20A2, TEN1, GSDMB, ELP1, PELI3, PPHLN1, NCR2, MIDEAS, ABCD2, MYL5, SOCS1, PBK, ZNF724, DIPK2A, LAMB4, ZNF461, RNASEH2C, VEGFA, DYRK1B, ANKFY1, MKKS, DAB2,
CITED4, IL10, MCPH1, SIPA1L1, NDUFS2, SLC17A5, STRADB, KIF1B, SETD4, IRF3, LCA5, SIK3, CTDSPL, CDKN1C, ZNF512, AFG2B, UBA6, TRIB1, CSNK1E, TNFSF14, FAM167A, PDE6G, TMIE, FCSK, ZNF501,
ACADSB, PIP4K2A, FGFRL1, PMPCA, PLEKHB2, CCDC142, TBC1D1, CDC25A, FOXO1, KSR1, RPF1, QDPR, KIFBP, ZBTB33, ANKAR, PCGF5, RAB13, TNFAIP8, CTNND1, DRC3, GPCPD1, RANBP6, TRMT61B, MRPL39, MSANTD1,
LIN28A, FAM43A, FEM1C, LZIC, TRAF7, ERCC2, TRIM7, USP51, SPICE1, BCAT2, SPATA2, CEACAM7, TENT5C, FKBP2, PRRG2, TPM3, AAGAB, NHEJ1, GRHPR, KEAP1, LYPD3, KLC1, WDR45B, PNRC2, BORA,
UBE2F-SCLY, DUSP6, UPP2, GNG3, MARCHF6, LYSET, PYROXD2, ABCF1, RDM1, CAT, SLC25A3, RPL23, VTA1, TTC4, EP300, C10orf143, LCN6, RNF130, ERH, CFAP119, YTHDF2, CCDC97, IARS1, C9orf43, AIF1,
TBC1D9B, FNDC3B, EFR3A, UTP3, FIBP, ARL8B, BIN3, PPM1G, CCDC70, PEX14, CITED2, PSMD14, SCAP, TXNDC17, ODF2, NDUFS8, LNX1, SWT1, RNASEH2A, A2ML1, TMEM63A, ZNF517, CASP8, EGR1, TRIT1,
TRIP6, APOO, SHC4, NEK7, SEMA7A, CTBP1, TMEM254, GPAT3, TRAP1, CHEK2, NDUFAF7, PRELID3B, SMAD5, ANGEL2, STARD3NL, SLC18B1, RNF150, EPS8, SEL1L, CNOT2, TECR, GLS, ANGPT1, PTBP3, KDM1A,
OSBPL1A, TJP3, AHNAK, PLXNB1, ATP6V0A1, IKZF4, CEP63, DRC8, PSMB4, ZFHX2, MAPK14, CDKN2C, XRN2, PRDX2, SNAP29, AUTS2, SMS, PIAS4, SLC25A30, PFKP, RTN4, SELENOP, KCNMB2, SIRT2, ITPR2,
NT5DC4, PIK3IP1, ZNF444, CYP46A1, SLC25A37, IFT57, SPA17, POLR3F, RCCD1, IP6K1, ATG9A, PPIP5K2, CCDC150, BCAR1, MPHOSPH8, DTWD2, EIF4EBP1, TARS3, OXCT1, BLOC1S3, XPA, ETFA, DLG4, CDCA2, SLC4A2,
TMSB10, MED21, OCRL, ARV1, POLR2J, RUSC2, LEPR, OLIG1, KCTD9, USO1, SMAD3, STMN1, ZBTB7A, HBE1, NEK4, PCK1, ZBBX, ESPN, METTL26, LARP4B, TRAF5, MYADM, WWC2, HNRNPD, BMERB1,
UPP1, ZNF317, WFS1, ZNF70, SPG21, NDUFB8, TMEM41A, TMEM234, CACNB4, TRIM5, MEN1, DRAM1, RFX5, SUGT1, TMX3, CKS2, ZFP41, ARHGEF10, MMP24OS, AQP11, FOXA1, F2RL1, ARHGAP6, TAF1A, TMPO,
DUSP11, PDSS1, NLRP4, SDC3, RIOK3, EXOC5, POLK, DNAJB4, TMX1, CLK2, TMCO4, JMJD7, VSIG10L, TCN1, RAB5IF, FBXO21, PITPNM1, TRIM27, NCBP2, DHRS1, C11orf68, GNB1, ALKBH5, RPGR, GCC1,
MRPL42, ZNF718, CYFIP2, CAP1, ATF2, AKR1D1, RPS12, CD59, PRR19, B4GALT5, PARP11, KEL, FITM2, CLEC2B, TAP1, VASN, ANKRD36B, TMEM233, TMEM247, EXOG, KCNT1, GKAP1, STEEP1, PDE4A, EXOSC8,
GFPT1, MITD1, RPL27, GREB1L, HNRNPLL, NPHS1, CFAP20DC, SMPD4, STAT5A, CADM4, NEU3, ALDOC, EME1, SFT2D3, ZNF572, GPRC5C, TIRAP, BZW1, COL4A4, METTL1, SEPTIN2, GABRQ, OSBPL5, RPS6KA4, ZNF708,
GNG12, ZSCAN25, SLFN12L, TFF1, TEDC1, TDP2, BTN2A1, CLMP, PUS7L, OTULINL, STX2, SAXO6, LMBRD2, WDR27, ZNF850, FRMPD1, APOE, PSMA2, TPCN1, PHYH, KCNE2, ZFPM1, MDN1, ENGASE, GNG2,
FAAH2, SLC12A7, SLC25A24, VMA21, NMNAT1, INSYN2B, TMTC2, BPI, TLCD5, DDX31, STEAP1, USP36, CADPS, MNX1, OSBP2, CASTOR1, TBC1D22B, TIMM17B, BIRC5, LNX2, C21orf91, CASS4, CFAP58, RECQL, PEX11B,
AGPAT2, CDK13, FARS2, DBNDD1, NOTCH2NLA, FUZ, SLC2A4RG, KCNMB3, GATC, GOLGA7B, MCM6, NOP10, CCNG1, FAM78A, TMPPE, PHF14, ETV3, DHRS13, PM20D2, PGBD1, C21orf58, APH1A, DCUN1D3, TXN2, BCAS2,
HTR5A, RHOBTB1, PLXND1, PIK3R1, RPA3, SOCS6, UBE2C, HOXB6, GNAT2, HECW2, PPP2R5D, RUNDC3A, RGP1, ADM, SH3GLB2, LYRM4, C11orf65, ZNF343, RPS13, ZNF383, RAP2A, TMEM144, DDC, TBATA, LEMD1,
CLPB, TBC1D10B, HEY2, ZSCAN22, GNB1L, ZNF248, HSBP1, HSPA1B, HMG20A, ASIC1, ALKAL2, DNLZ, CHPT1, RNASEL, XYLB, NLRP14, ACP5, METTL3, TBCCD1, CKLF-CMTM1, KMT5B, PDZD8, NLRP2, NME6, ATG16L1,
LSM1, GALK2, HAPLN3, CMC4, MORN4, SNX8, DDX1, SETMAR, GAMT, ALYREF, EMID1, MRNIP, ZNF284, DLC1, TM7SF2, GPA33, TMEM126B, CEP78, GDA, MIMS1, CDH22, THAP11, COX10, ACBD5, MAST2,
TAC4, NVL, CHCHD10, DCP1A, CRIP3, HES7, NREP, TAGLN2, CDC42, SAP30L, MKRN1, PAQR3, BEX5, NCOR2, PARD3B, PTPRZ1, AP5M1, PDPK1, IBA57, RNF34, ARHGAP19, THAP9, GOLM1, SMIM10, SGTB,
TRIM24, MAP3K12, RAG2, SFXN2, SIDT2, ZNF268, PABPC1L, CAV2, ABHD14A-ACY1, CSMD3, ZNF589, ARMC10, TEF, PRCC, HERC3, MACO1, PPP3CA, NUDT7, EDEM1, SELPLG, PATL1, ABLIM1, GPATCH2L, PFKFB1, PPM1M,
SCML2, MTMR2, CTNNBIP1, MAN2B2, CARF, CLN8, QPRT, ZNF747, SEPTIN5, RAB28, RNF135, ATP13A1, RFT1, SEC61B, OGFOD1, MYRF, MTMR4, GDE1, TEX261, MLLT11, GATA1, PPAT, GJC3, UFSP2, INO80B,
EAF2, IKZF1, PWP1, CIMIP4, TENT2, TSPAN5, SLC22A14, ISCU, ADGRB3, SNX30, ABHD11, DNAJB12, IGLV11-55, AOC1, BLOC1S6, RAB3GAP2, CCDC144NL, DYM, TMED7, RUMY1, GALR2, ZNF550, MAP1LC3B2, EPC1, MTCP1,
HEMK2, PEX11G, MAFA, ATP8B4, SMKR1, CALY, CNTN5, CDC20, LZTS1, TOP1MT, ZNF239, DFFA, CEBPG, LRRC41, NDUFB6, RNF157, C4orf46, MEX3B, SLFN13, SRRM2, RPP30, CORO6, NPRL2, TESMIN, PHF20,
TYRO3, MAP2K4, REPS1, PSMD9, ACTN4, SUPT5H, VPS33B, ORMDL2, YIPF6, COMMD5, ABHD4, SDSL, TPRA1, C19orf81, MAG, MOSPD2, WDR6, C1QTNF6, SLC39A8, MYL11, STARD8, PARP4, KAT5, PRR5-ARHGAP8, HEYL,
GFRA3, MICOS13, RPRD1B, FGGY, ALDH16A1, STC2, B3GNT2, LBR, DMXL1, ZMYM4, MT1X, CDK18, AFF1, SPATA31H1, ZNF865, ATP6V0D1, DDX49, DCUN1D1, DHODH, WDR64, RPAIN, USP45, WBP1L, MSANTD2, RRP12,
BRD4, RMND1, ZC3H11D, PRG3, HES5, RTCA, UPK3BL1, POLH, GPR146, CCDC59, MSH2, ZBTB40, RNF227, DAAM1, KDM2B, IP6K2, GIMD1, PSD4, RIPK2, CYB5B, SMIM30, IRF2BP2, COMT, GDAP2, ZNF260,
MCF2L, SLC47A1, ABCA6, MTHFD2L, EXTL3, RPS15A, PCID2, WDR35, FANCI, CDH15, MKNK1, ITPA, DNAJB1, RPS6KL1, ZNF263, IL19, DLAT, REEP6, NR3C1, STAP2, RTN4RL2, PRR7, DDX25, OBI1, DNAL4,
FUNDC1, PIGX, PKP4, SEMA4G, H1-4, HHIPL2, TMC6, SETD2, PPP1R8, NEFH, ATP2A3, PSMC5, FAHD2B, NDRG1, RAB5A, PGAM5, SH3BP5, TMED9, XKR9, SCN8A, CENPH, ZCCHC9, SHQ1, TTC9, ADGRE5,
CAPN7, MED23, TRPV2, UST, RGPD2, NOL10, ELOA, TTC16, IQCC, MAPK3, INTU, USP7, HDDC2, LPCAT4, SCD, MIX23, CGRRF1, LRPPRC, LACTB, ZNF852, KCTD6, PHKA2, CENPI, MUC4, TRMT2A,
PIGN, MRPS18A, FANCB, SAFB2, PLXNA3, TMOD3, RLN3, KLHDC2, CLTCL1, ZNF292, AK9, MINPP1, TIMMDC1, UNKL, CHEK1, ANKRD44, MARCHF1, UROD, OSCAR, C5AR1, GPKOW, VWA5B2, EMSY, VDAC3, TCP1,
MRPS10, ZMYND19, NUDT4B, TLE2, TCEANC, CENPS, STAC, KISS1R, ZFP92, VIPAS39, GNA13, TRIM21, ZBTB6, RAF1, KRTCAP3, SNRPD3, NOL8, TMED1, HRAS, TM2D2, HES2, DYNLRB2, ZFAND3, SYNGR1, KLHL20,
CCDC8, BTD, LMAN2L, INO80, CREB5, ACIN1, PLEK2, USP27X, RENBP, NOP2, FCF1, FAM199X, RBM41, IER3IP1, PARL, ATL3, TTC23, EIF2B4, KPNA2, AQP3, GNL1, TMEM273, TSEN15, SULT1A2, ACER1,
PARS2, RPS6KA5, CENPA, FAM120AOS, INHBB, PUM2, ILF2, TRIM8, COX6C, UGDH, DTWD1, UQCC6, LRRC20, DCAF17, BACH2, TSSK3, NFKBIA, DPY30, HADHB, SACM1L, ERI1, HELB, KRT18, NFKBIB, CHRDL1,
SPOUT1, CCL26, ABHD17B, OTUD3, ELOB, SYNPO2, CAMKK2, PSME2, UBAP1, CFH, LIMS1, GHITM, SLC67A2, GOLGA1, HLX, TNFRSF1A, FAM120B, KCTD18, MOB3C, NEDD4L, AGO2, KCNH6, PRMT2IP, RPP25L, COX4I1,
CAPZB, CHP1, ARHGAP24, COX6A1, TMEM129, TMEM18, CYP1A1, SPRY4, CHDH, CERS1, DECR1, USP21, GAS6, RNF6, TSPAN12, MAPK1, TAF1C, FAM3C, THNSL1, SKIDA1, ATAD2, G6PD, FRMD4B, CNOT9, ALG13,
SECISBP2L, BBX, PSMB1, BRAT1, VAV2, ZNF333, ZNF79, GRHL3, CC2D2B, DYRK2, ASGR1, CENPN, UBP1, PSMB8, PGBD2, YWHAE, CYB561D2, RREB1, USHBP1, CLDN7, CAMK2N2, GRM4, RCN2, SYPL2, ZNF800,
LOXL4, ZDHHC17, RAP1B, CD276, ACAT1, CIMIP5, LIN28B, CLYBL, SLC71A2, RHOV, COQ6, FPR1, PCDH12, MAP4K4, RBAK, MRPL27, METAP1, CPSF4, RABGGTB, PPP2CA, CCDC77, ZNF506, RPP14, LSM8, AURKB,
PTPRA, DCAF4, HDAC3, PIGK, RHOT2, RARB, RIT1, SLC22A11, EIF5A, IGFBP6, FKBP9, COA8, CETN2, SFT2D1, CHORDC1, MRPS34, RPS6KA3, FOXA3, KLHL21, EFHD2, S100A5, TRIM38, MDH1, ALDH18A1, SPOP,
MSTO1, EIF1, NOP14, IZUMO4, SRPRA, TRNT1, GBA1, HSF2BP, MCM10, ZNF587B, SMPD2, KRT15, CLDN15, LIN9, ZNF687, GLI1, NOP56, NOD2, IFIT1, STAT2, ZNF182, CD99, PPP1R13L, KDELR2, GRAP2,
MT2A, POLD4, ERAP2, FOS, CCDC71L, DESI1, AQR, SDHAF4, GBP2, NSL1, FHIT, ARMC6, SP3, ACBD7, TMEM203, RPL15, SELENOI, IL32, TAS1R1, FAM174B, NUTF2, RRAS, ATXN7L3, DUSP3, SLC35D2,
ENTREP1, ACER3, ZBTB8A, MAGED1, MTG1, TACC3, ZIC2, BCAP31, SMG6, DAP, PLCB4, EXPH5, CD53, PRNP, PAQR9, EIF5A2, GGT1, PLAAT3, REX1BD, KIAA1143, PIK3R4, CDC37L1, LTBP4, NUP155, SLC2A6,
YME1L1, SNAI3, PKP2, SPATA33, LIPE, DORIP1, TIGD2, ITGB1, CBFA2T2, ISY1, LMO2, SPATA4, UBE2I, GDPD3, ZNF3, SMC1A, ZNF551, DRC5, PARP10, IL2, SUPV3L1, PLAAT2, KATNB1, AVPR2, PARP8,
ETNPPL, MRPL20, LMBR1L, AKT3, CCDC87, SEMA3A, PIGF, LRRC14, BIVM, RAMAC, MBNL3, SOS2, MAZ, JAM3, FBRSL1, TMEM169, SNX33, SRP68, OR52A1, PAGE5, CHMP1B, CCDC127, PLA2G1B, RRM1, PIM3,
IRF8, SPINK2, PRKAB2, CRYBB1, MRPL11, ZMAT5, CCDC28A-AS1, CDC6, WDR82, ATF7IP2, MCM3, SPRY2, HSPA1L, TSLP, TADA1, MAP4K5, SYNJ2BP, MUTYH, TCF19, ERBIN, KCTD13, AKT2, CIAO2B, CXCL2, G0S2,
APOBEC2, FEN1, CDCA7L, ICE2, RORC, FAM90A1, FCHO2, ZNF561, CNOT7, MRPL45, NOL6, MYBBP1A, NFAT5, TAF7, FNDC10, TCP11L1, NBPF15, GLYR1, SLC35A1, USP31, WDR46, ZC3H7B, TDRD1, ATP7A, ZDHHC4,
RIOK1, PYCR1, LUC7L3, AVIL, ZCWPW1, PRRC2A, ISM1, PLEKHH2, ABHD3, PTPN9, EFTUD2, PPP1CC, RBCK1, IDE, STRN, NOP58, PLAA, CDH23, FDXACB1, ZNF888, MICU1, FBXO3, MORN5, HSDL1, VIM,
PPP3CC, HOXB3, DDHD1, VRK1, ZNF395, VMO1, NMRAL1, HEATR6, ST6GALNAC6, RBMS2, GSDMA, FAM89A, BRMS1, SUPT4H1, ASH2L, HERC5, GTSF1, GNL2, PAPSS1, TRAJ40, RAB24, NXT2, SP5, SMAP1, WHR1,
TMEM101, TBCC, VOPP1, RCOR3, POLG, COMMD3, KYAT1, CLCC1, C6orf118, SGSH, TSPAN13, SMYD5, ZNF552, NNMT, TRAPPC6A, KDF1, EIPR1, VDR, PRKAG2, NPEPL1, MC1R, PPWD1, CDAN1, CALM2, CPXM1,
ZNF746, SIPA1L3, RMI2, COG1, HNF1B, LGALS1, CAVIN4, RPS21, TALDO1, SRRD, DCK, ZNF285, TSHZ2, HTD2, PRDX1, KCTD1, PRKAB1, DHX57, DNAJB9, HPGD, IDH3B, OXLD1, IL17B, YIF1A, ACAD11,
RXFP4, NUDT12, SUPT3H, MFAP2, CENPS-CORT, SLX4IP, TADA2B, LZTR1, COXFA4L2, SMIM8, POT1, TLK1, S100A4, FAM111A, SCAF4, LCOR, TLCD1, NUP188, ZNF112, PKIB, SLC25A29, CROCC, SSR4, SLC45A3, DDN,
PCMTD1, GOLGA4, ORAI1, C3orf18, IRAK4, DNASE2, PRPF40B, ATG13, MIEF1, TNFRSF11A, KLHDC9, MAT1A, CNEP1R1, TWSG1, DNER, MAP2K3, COQ9, DGKG, CCNL1, ADSS2, RAPGEF3, RALGAPA1, NUDT2, GLRX, ADPRS,
USP47, GALNTL5, COPS2, PLD1, TFB1M, LHB, MLYCD, RASL11B, CCDC90B, ANAPC11, MDH1B, VPS54, PLOD3, PDE11A, GABPA, HSD11B1, DPY19L4, RASA2, COPG1, PCBP4, ZFYVE26, CUL4A, FNTA, SLC4A11, BLOC1S5,
TCP11L2, FARSA, SWI5, IL18RAP, NDE1, IFT74, CABIN1, AGK, FLI1, ASAH1, ASPH, PSMC6, ARHGAP12, MTUS1, NUDT3, SFMBT2, NOL4L, RNASE12, NPM1, SNX14, SSH1, ZNF781, DYDC1, RPS16, DPM2,
ALK, IGLV7-43, ATF1, OVOL1, ADCYAP1, DYRK3, CAAP1, CAB39L, SLC2A8, DNPEP, FBXW7, MCL1, EXOC3L1, ZBED11, ISYNA1, CHAT, EIF2AK1, CD82, NICN1, KCTD16, YTHDF1, IFT27, FLVCR1, NCR3LG1, ZNF639,
KLHL5, AMFR, RANBP1, ZNF266, RPS6KB2, RPLP0, IRS2, PTP4A3, MRPS11, KIAA0040, ZNF33B, TFCP2, DNAJC25, LSS, NINJ2, TRIM23, CSF1R, SNX21, SCG2, SP140, ALDH1L1, CIMIP6, TRAPPC11, CSF3, KDM5B,
HAUS4, C6orf47, TRIM44, PPP1R37, PRSS23, CCDC137, ETNK1, PAPOLA, SMARCD3, DMRTC2, CHTF8, TTC39C, SFTA2, DARS2, TUBA1C, MYO9A, PARN, TBCA, PRKAR1A, MTCH1, CA12, TRAPPC1, FFAR2, MAGEC1, DUS3L,
DAZAP1, NIPAL3, STX18, HSPB2-C11orf52, ATF7, LENEP, RNF167, HNRNPF, MANBA, JAK2, SVIP, CPTP, TSPAN14, ZMYM2, KMT2E, CCP110, GLMN, PTAR1, CTDSPL2, SUN1, TRBV14, TEX15, MSL2, TIMM22, DVL1,
POLR1H, PRDX3, GALC, SLC52A2, SKIL, TXNL4A, GART, CYB5D2, NEK2, NOL11, FGF12, ZNF584, ZC3H14, ZFYVE27, HNRNPAB, MINDY4, DNAAF9, RPGRIP1, TMEM259, SLC5A3, SZT2, TANGO6, C19orf67, TXNDC12, ZNF496,
DUSP23, FSCN1, SPESP1, TTYH3, ZSCAN30, ZNF626, TNFRSF21, GLT8D2, FAM117B, PPAN, TMEM69, SLC16A7, RAB2B, GNPDA2, ATF4, INPP5A, HNRNPA0, RHOC, ZNF688, FOXO4, COL1A2, ZRANB3, RPTOR, DNAAF6, CRBN,
ERCC4, CHML, CARS2, TRAPPC2, SLC38A12, ELAC1, ST7, ESRRA, ATP6V0E2, TTLL12, RRM2B, ZNF689, S100A3, CFAP107, GFM1, SLC41A1, WDR55, ZHX3, KIAA1217, SLC25A42, ARAF, RERG, CTBP2, SEC14L4, HLA-DMA,
ARFRP1, MAPK1IP1L, FBXO4, ICAM3, NCAM2, ARMC7, NXNL1, ZC4H2, CACNA1G, SPATA17, FBXO10, HMGCL, COL1A1, RPS27, ABCC5, SLC30A5, PSMD11, CCDC9, IGF2R, HINT2, NAP1L1, ZKSCAN3, SLC35A3, KIAA1549, GPR176,
C19orf53, DUSP7, LLGL2, SPATS2, TTBK2, EXD2, TRBV29-1, YIPF7, MGMT, FN3KRP, KLLN, WDR36, COPS4, AURKC, CTTN, BTBD10, RTN4RL1, LONP1, NBPF9, RAI1, HIC1, NR2E1, CSNK2B, GLB1L, PANK4,
ZFC3H1, PPIL6, HBZ, EFL1, TMEM204, CHD7, SMAD2, DBR1, CWC15, WDR54, TMEM41B, ERMARD, CNDP2, SCGB2A1, SEPHS1, KCP, CDCA5, MYL6B, MVK, NBPF26, ART5, KRTAP2-4, SURF1, CCT4, SLC71A3P,
EFHC1, SEC61A1, MTMR1, MIOX, FXYD3, TMEM64, SLC33A1, ZNF669, NFIC, LEF1, WDR31, PPP2R2D, IL6ST, EBF1, PLS1, CAPG, CHCT1, NDUFS7, GPR161, TOE1, TRIM56, CCDC146, RPL36A-HNRNPH2, ZCRB1, MGME1,
LTAP1, SSB, COX16, MBTPS2, AKR7A2, HAUS6, BPTF, AMHR2, DNAJC18, RPL39, HDDC3, ANKH, UBXN4, UBE2D2, RGS9, RNF19A, SLC25A14, SUCLA2, EIF4EBP3, GOPC, H2BC12, AHI1, TAF10, ZNF564, MFAP3L,
ADAMTS7, PDCL, PLXNA2, NUDT15, ARID1A, TMEM192, AK4, CCDC171, HINT1, TMEM70, NOMO1, ELL, CYB5R4, CUL1, TM9SF3, SAMD8, INHBE, TRPM8, SAMHD1, UBC, GTF2H1, TECPR1, RAB37, CDK20, MRPS26,
CDCA7, TBXAS1, MTRFR, TOP1, CPLX3, OGG1, BMS1, SFPQ, RAB3IP, RAPGEF6, TTC28, ZNF697, UBE2V2, DYNC1I1, UCHL3, CEP76, POLE, KLF10, SSTR3, ALG9, FAM124B, VPS8, MDH2, GOLT1A, CITED1,
ZNF670-ZNF695, NCOA7, MAT2A, BOP1, EDC4, FBRS, USP43, CHRM1, ARHGAP26, SGO2, C19orf38, ZNF221, ADPGK, RRP1B, HMGN2, CILP2, SLC25A51, ERI2, PTPN2, RILPL1, ARHGAP40, FBXO9, MLXIP, MRPS25, SLC25A16,
NOX1, ZNG1C, DCAF10, NUP43, CSK, HERC1, MEIOB, RPL18, CHMP2A, MRPL55, FOXQ1, MPV17L2, CLVS1, CRAMP1, EYA3, ZNF749, DENND4B, UTP4, GCFC2, TSPYL4, RTL8A, MED22, ETHE1, RAB8A, KRAS,
SEMA4B, NLK, C11orf97, C6orf120, DES, HAPLN2, UBASH3A, NBPF1, ALKBH4, ZNF213, S100A2, SHFL, RBPMS, API5, FKBPL, STK4, LRRC17, ZNF782, TMCO6, ZDHHC14, ASXL2, CCNQ, APLP1, RNF220, PRKCB,
ORC1, FBXL12, CMPK1, ATG4A, DDX53, ATRX, BLVRA, C3orf85, CEP55, DPM3, PPP1R3D, ACSF3, SENP7, RHPN2, TTLL13, CDKN1A, SPRR2A, IGLV2-8, PLPP2, PRMT9, ANKRD2, PSORS1C1, AGBL5, ENAH, QNG1,
SERPINB5, NPM3, TUBA1A, TKT, P2RY8, DHX9, C17orf58, NECAB3, PCDHGB2, MORC3, ATP1B3, MLST8, LIMCH1, TMEM145, C9orf78, SPDYC, GLA, ITGA3, TKTL2, CEP250, PPID, ZNF385A, IQGAP3, OTUD6B, S1PR1,
ORC2, ANKIB1, RASGEF1B, ABI1, BLTP1, LGR6, ZC3H12D, CLASP2, HIKESHI, EXTL2, MAPRE2, ZNF529, USP39, KIF14, TXNDC15, SLC35E1, CLIC3, TMSB4X, MBD3L1, LAT2, GTF3C5, H2BC5, VPS52, MAPRE3, HSPH1,
LRPAP1, BRINP2, SMYD3, TTLL11, RAB12, ZNF24, SRXN1, RNF208, OSGIN2, ZNF235, ATP6V0A2, RBL1, SH2D3A, IPO8, MCM8, WDR74, PRDX5, NAXE, UBE2S, DOCK9, BRCA1, PLEKHJ1, PITPNB, WDR37, FAM162A,
PDGFRB, ECSIT, FAH, H3-4, ZNF226, PRKCSH, NAIF1, NOXA1, PRSS27, BLK, DIAPH3, FOXL1, CHST2, MBOAT2, PACSIN2, CCNE1, ZNF174, CDKN2D, RNF38, TMA16, GATD1, SIGLECL1, PODXL, KLHDC10, CSNK1G2,
ZNF490, CTHRC1, TNNC1, MARK4, HDHD5, RMP64, UMPS, ZBED6, ELOVL1, ARHGDIB, STAT1, DSCR4, MARCHF8, DYNC2LI1, CHCHD1, BAG2, MON1B, ACADM, GFI1, NEBL, PIK3AP1, OIP5, PTPRS, MAP7, SOX18,
DYSF, RUFY3, NFASC, OAT, MAP2K6, PROSER1, DLG5, USP42, GPRC5D, AQP6, TMEM120A, NDUFAF1, SGPL1, BBS7, DIO1, BLOC1S2, AMIGO2, H2BC4, TBC1D2, MCC, TBCB, SIVA1, ELOVL7, MLLT1, SCGB2B2,
FAM234A, TSC2, RPS18, RHOA, NUP62CL, IFNGR1, ACAP2, ZNF641, SURF6, LEO1, TNFSF10, BAG5, USP28, KCNRG, CDK2AP1, AGPAT4, ATP1B1, WBP11, RRAGC, CD37, AVPI1, CLDN16, IPO11, POLR1C, SBK3,
RWDD3, NKAIN1, PLEKHF1, PDE2A, ZNF17, DYNLT4, CUL7, OST4, HEY1, LRP11, THBD, SH3BP2, TEX10, CIAO2A, GLMP, RFX2, NUP88, PCF11, WDR81, THOC7, UTP20, PRSS16, SUMO2, LRRC56, VWA1,
AAMP, SPDL1, GALNT13, SOCS3, ADGRA2, PCLO, SCNN1G, PDZD11, CD58, BRWD1, EVI2B, THAP8, CHD5, ZBED1, LPCAT2, BRD3, CRAT, PSMB6, NCKIPSD, LMAN2, CHUK, CDYL, ODF2L, MS4A3, SNTA1,
HIGD1A, OSMR, PLSCR4, FANCG, RHNO1, RNF185, KLHDC8B, SEC22C, DUSP8, CEND1, USP53, ORC3, ZDHHC6, BDP1, ATP5PB, TTYH1, POLR3E, TRNAU1AP, ABHD17A, RNF43, VWA5A, GALNT7, PRKCQ, HOXC13, ENTREP3,
FAM151B, KLHL10, SNX11, GNAZ, SLC8B1, SNRPF, RCSD1, RXYLT1, TAPBPL, NR2F6, CEP97, DGCR2, LGALS3, AKAP8L, ANKRD11, ETV5, FANCM, IGLV3-19, TLCD3A, PTBP1, TMEM184C, ANTXR2, SH2B1, EOLA1, SIN3B,
OS9, RHOT1, GPAM, RNF41, ZNF318, ASB7, TOGARAM1, YBEY, WDR11, ZNF2, FBXL20, RPS3, NLN, COA5, IL4, NOS3, SH3TC1, DNAH1, APOL4, VPS39, MSLN, TFAP4, TMEM114, MXD4, AANAT,
SRGAP1, DTL, SLC9A8, N4BP1, PLBD1, RGL2, CCNYL1, PTGES3L, TRA2A, C11orf52, LGALS3BP, METTL18, STK32A, SRSF11, CARM1, ADORA2A, TTC9C, C9orf85, MRM1, PTPRR, POU2F1, CALHM6, CD80, CDC5L, TRMT6,
SLC30A4, IL5RA, ZNF25, ZNF878, TMEM161A, GNB5, SPTA1, SMDT1, MADD, G2E3, SGSM2, KRT36, FUCA2, USF3, IPO13, IGLV3-16, CAMTA2, GFOD2, SLC35C1, ZXDC, DTD1, PDE12, ADRA2C, FKBP7, MST1R,
ZFP91, RPL28, MIS12, CXCL3, MCUR1, WDR33, CYP2R1, NBEAL2, CCDC136, RIGI, TFRC, FGF2, TRPC4AP, GCC2, BPHL, GPR42, ZBTB49, ABHD8, SGPP1, TUSC2, USP13, TIGD7, SKA3, TYW1B, SAMD10,
FDFT1, MAPK13, GLCCI1, DRD2, PYCR2, STK16, IFI27L1, SHISA5, ZC3H13, MFF, SNCG, SCAMP3, DRC10, IL20RB, DCAF5, RTP3, SIAH2, SSNA1, ZSCAN32, AP4M1, CCDC186, SLC46A1, ZNF296, EIF3K, PPARD,
DHX16, ABCA8, GPR6, IL17D, CCDC117, ZEB2, SLC25A38, FN3K, SLC35F6, NUB1, PLEKHO1, PLK4, USP6NL, QPCTL, SDF4, NUP205, TMEM59, RBM39, CYP2E1, RPN1, TMEM190, ARRDC1, TRAM1, ARHGAP20, PACC1,
GPT2, ATAD3C, NAP1L5, MUC21, PHPT1, IMPDH2, CRLS1, THG1L, CCDC107, DHFR2, ECHDC1, NXPH1, TMEM109, DYNLT2B, NSG1, VPS50, ECM1, KIF3B, KATNIP, CENPU, GPRIN2, TICAM1, RCHY1, MED10, FCGRT,
SYT17, PIGC, RIMBP3B, TNFRSF10B, GDAP1, MPP1, IDUA, DTX3L, CDC40, NIPA2, LYPD5, SS18L1, TUBB6, ENOSF1, GADD45GIP1, NRARP, MYL3, POLR3C, ADGRF3, EEF1D, CCZ1B, LYZ, RSAD1, SKI, XPC,
LYPLA1, ZNF428, CYP2U1, COMMD3-BMI1, C22orf39, CCDC159, GINS4, ZNF189, ABHD12, TMEM258, MAGIX, RCOR2, GPR108, UBE2Q2P16, DHX58, SHOC2, HMGB2, CEP131, RGS6, PLK5, DLX2, PIP4K2B, C2orf92, UQCRB, AP1AR,
RNASEH1, THBS3, NUP85, GSK3A, FER, MIB1, PTPN4, C5orf47, CATSPER1, LCLAT1, GIGYF1, ERO1B, ZKSCAN5, ZNF18, PIGY, FOXK1, FBLN2, FBXO17, PRKD2, XIAP, RABAC1, SMPDL3A, AIMP1, DPEP2NB, TLE3,
NT5DC2, TTC22, UBQLN1, PINK1, BEX2, ACBD4, BBS9, ZNF843, LDLRAD3, HBG2, AGER, CHMP4B, IMMP1L, TRAJ6, TNFRSF8, ECE2, TMX4, STAT3, CDK11A, L2HGDH, POLR3B, KCNJ8, PPP2R1B, GNPAT, KCNK5,
HNRNPH3, YPEL4, TMED8, PALM, SLF2, LAS1L, MTX2, MICU2, ARMC2, SCRN3, FPGS, TMEM198, AGO4, ABI2, DSN1, LRRC4B, PTRHD1, IFT122, SPRED3, PRKCD, RNF217, CLU, CFAP298-TCP10L, VAMP4, ANKRD9,
VGF, TTLL6, MSMO1, NRIP1, NUP214, INHBA, EP400P1, POGZ, PRPSAP2, PPP1R7, PLAG1, RSAD2, POC1A, RP2, CILK1, ACOT7, WDR89, CDC42EP2, PTP4A1, CUL2, OGT, DAZAP2, COLGALT2, COMMD10, UBOX5,
DIAPH1, HSPA9, ZBTB12, MYO1C, MYD88, LRRC40, GALNS, MED28, PPP1R15B, TAF13, SYCP2L, ALMS1, SYCP2, ANKRD39, NECAB2, NFATC1, AP4S1, UBE2Z, SLC26A1, SLC4A1, NDUFAF8, TM9SF4, PGK1, SBDS, ZBTB5,
NEURL2, TMED10, LTO1, HFM1, DCXR, FFAR3, F2RL3, C19orf73, CCDC174, COMMD2, PTRH1, TRPS1, CTNNAL1, RAMP1, METTL27, NAT10, PTK6, IGFBP4, DLGAP4, PLEKHM3, SLC19A2, ZNF214, SMARCD1, ANXA2, NBPF11,
BNIP2, C8orf48, ZNF81, ZNF791, CHRM3, PCNA, UBE2E3, ING3, SLC37A3, ZNF622, ITGA5, L3MBTL1, USP46, TUBB4A, SYT5, TIMM17A, UGT3A2, PPARGC1B, SNPH, RMND5B, DONSON, SLC25A26, INTS10, ERMP1, ARAP3,
OPTN, PHF7, ARMCX2, TRABD2B, KRIT1, MCM5, UCN, SNAP47, DDOST, COP1, CACTIN, GABBR1, ZCCHC10, TSPO, TRIM35, SYS1-DBNDD2, ZNF738, RAB11FIP5, TMEM263, CD300LB, TMCO1, HMGN5, C9orf40, TMA7, ZNF215,
AIP, RXRB, POLG2, WDR53, PSMB10, PHF5A, FSD1, KMT2D, SLC1A4, HMBOX1, GIT1, NKD2, TTC17, EPS15, CYTIP, WDR43, RCAN3, CELA3B, MRPS18B, ESRP1, DPP9, ZNF251, PPIL2, METAP2, GRPEL1,
PPP1R18, RAB11FIP4, C22orf46P, ALDH4A1, PABPN1, GPHN, MYBPC1, ENTPD8, IFT80, TOPBP1, TSPYL1, CD72, FBXO16, UBE2M, ASTN2, DRC4, ITGB3BP, EPHA3, KLK11, TXNDC5, PEMT, MICA, RANBP9, TOR1B, MYLK,
PPM1K, DDA1, CLDN1, TSPAN31, ATP5F1B, DROSHA, ZNF397, IRF4, TULP4, TARDBP, EIF3G, BCL2L13, CCNI, C16orf86, HDAC7, CTSV, FAM110A, ZNF345, TRERF1, RAPGEF1, FASTKD4, LSR, SHPRH, KCTD19, ZNF280C,
CHMP4A, AMOTL2, MIGA1, EVA1B, CGAS, NFU1, ATRIP, PEX7, ENTPD5, URM1, MRPS35, ARL16, SLC25A39, ZNF385B, HSPB2, GTF3C3, ERFE, RRP15, FAM220A, ZNF200, BPGM, CREB3L4, DOK3, PSRC1, APOC2,
DNHD1, SLC36A4, DDX23, FAM53B, ITGA7, HNRNPH1, TRIM40, ZNF713, PYGM, LINC02694, MATCAP2, EDDM13, ASB1, CCSAP, ZNF177, TRIM62, IGLV3-25, NHLRC2, CEP20, ZNF165, TJAP1, SEL1L3, PSMD1, GANAB, DNMT1,
BEST1, EEF2, NAGK, SLC39A6, COBLL1, CTTNBP2, ZNF646, RUNX3, SEC14L5, RBBP6, FAM131C, ZNF146, MCMBP, TMEM63B, NDUFA3, LEPROT, DUSP16, PTH2, SMIM10L2B, CRIPT, AK8, MTERF4, MAP1LC3B, CDIN1, CFL2,
SEMA6A, KBTBD7, ZSWIM3, PASD1, SULT6B1, IGFLR1, CACNA1S, SSH2, NME2, SLC36A1, LACTB2, ZNF562, PTGR2, H1-2, NUP210, RTF2, NRDE2, PIP5K1B, DISP3, EFCAB13, KPNA4, CRTC2, RMDN2, LAMTOR5, NIF3L1,
UQCC2, SLC1A3, RPS28, RNF215, SLC22A13, ANKRD46, MTTP, EFNA4, SNF8, FHL1, RELCH, LY6E, IFIT5, SMARCA2, MSH5, YBX1, PPM1N, GRWD1, NOPCHAP1, ODAD4, DESI2, ATP8A1, ASTE1, LYNX1, TNKS,
WDR86, AFG1L, COPS7B, GIMAP2, OTUD7A, VPS37C, YPEL5, ANAPC10, MOSMO, MANEA, ANKRD13C-DT, RAB6B, SLC6A13, HAX1, MAPDA, FAM161A, INPP5D, RHBDL1, ADH5, SLC19A1, PITPNM2, CCNK, CFAP210, PPFIA3, FBXO48,
NFKBIL1, CHM, KCTD21, ARHGAP25, CTF1, SCRT1, LONRF3, PNRC1, XPO4, CAMP, PGS1, MICALL1, SOX6, SELENOT, WIPI1, AREG, ANXA2R, RTN3, EREG, SNX25, NRDC, ZNF879, DNAAF2, COMMD8, HPS5,
HEATR1, S100P, EXT1, FBXL18, TYW2, FAM184A, SAT1, RAE1, CPZ, NAB1, H2AC25, SMIM14, PACRG, ST3GAL6, DIP2B, RNF114, WHRN, CSF2RB, NSUN4, ANLN, USP24, TRBV7-2, SERPINF1, FAAP100, PROX2,
PGRMC1, POP7, DLGAP5, RAD9B, SPINK7, ADPRH, ACTRT3, VAMP5, PHLDA2, PHF23, UCK2, STK24, ACADVL, DUSP2, BICRAL, ZNF281, RNF149, C2orf76, ACAD10, CNTD1, NDUFB4, NSUN2, MRPS28, PQBP1, BAP1,
ZNF43, APEH, TUBB1, ARHGEF11, SORBS1, JARID2, TRMT2B, FMNL3, CCDC27, NR2C1, FBXW2, GALM, COPS3, CCNB1, SRRM5, CCDC86, LTB4R, MYO7A, RUSF1, ANAPC4, MAD2L1, CRYAB, RMDN1, WNT11, STX16,
ODR4, MPG, NUFIP1, TCHP, RPL10, PIGBOS1, HAUS2, AHCTF1, CRYBG1, GMPPB, PANK1, DYNC1LI1, SETD7, RNF11, CHKB-CPT1B, ABT1, MARCHF7, B2M, GJA1, CSNK1G3, VCF1, CD74, ZNF592, GPX1, TAF5,
TMEM131, SRSF10, CLASRP, GRB7, XRCC5, AMIGO1, CIRSR, AGPAT1, DUSP12, RPL14, ERGIC1, ETFB, ZNF93, ZNF423, CISD1, PPP2R3B, CFAP161, CLN6, ALDH2, C1orf122, CDK7, HBEGF, CDC7, SLC12A6, LIMD1,
RTL10, SPRING, PAICS, NEDD8-MDP1, SLC35F2, SLC16A6, ABHD13, ZNF792, EHD2, TRIM22, NSA2, TPM2, PNPLA4, TIMM13, LIMK2, RACGAP1, CALU, SOCS2, PRR11, EGR2, NDUFB7, TFIP11, LRRC7, NDUFAF4, PIN1,
DNAH12, TMF1, TMEM82, DLL4, SETD3, TSPAN19, SF3A1, SMYD2, EXOSC2, ZNF449, TRIQK, MCAT, C4orf33, NUDT21, CDK6, MFAP3, SLC25A22, SERPINI1, UQCC3, ZNF664, TRIP10, YES1, ZFTA, SDF2L1, ZNF280A,
NUCLEOLIN, NKAPD1, GEMIN7, RSRC2, COMMD4, KCNE3, MCRIP2, STXBP2, DBNDD2, PPIL4, ZNHIT2, EIF2S2, CHURC1-FNTB, ZFYVE1, UTP25, BAZ2B, LIG1, RPS11, PLD6, CD14, KIF16B, CDK1, ZNF528, RARS2, SSR3,
TMEM51, SLC12A4, FBXL6, HUWE1, GALNT8, ATXN7L1, MARCHF10, PARP6, NEMF, NDUFA11, TRBV27, PPP3R1, HOXD3, MYO6, TPGS1, RNF31, MYO18A, HARBI1, RSRP1, FNIP1, RAD51AP1, MEF2D, MYO19, C1QBP, EEF1G,
RPL37, AP1G1, ATL1, MSL3, CAPN1, TMEM9, NCKAP1, MACIR, PSTPIP2, ALKBH1, RPL9, PRSS8, SP7, IL21, RNF169, ATP6V1G2-DDX39B, ERCC6L2, ABI3BP, MAP2K7, RCE1, ZBED4, CLHC1, DDX19B, MRPL1, CLCNKB

Transcription factor: HDAC1 (histone deacetylase 1)
